Relations of Homo sapiens CD320 in curated interaction databases, through Pathway Commons

CD320 interacts with ABCG8 (IntAct/BioGRID) [PMID 28514442, 33961781]; ACE2 (BioGRID) [PMID 37499664]; ACVR1 (IntAct/BioGRID) [PMID 28514442, 33961781]; ALG6 (BioGRID) [PMID 33961781]; ARMH4 (IntAct/BioGRID) [PMID 28514442, 33961781]; ARRDC3 (IntAct/BioGRID) [PMID 28514442, 33961781]; C19orf18 (BioGRID) [PMID 33961781]; CD4 (IntAct/BioGRID) [PMID 28514442, 33961781]; CD83 (IntAct/BioGRID) [PMID 28514442, 33961781]; CLEC4A (BioGRID) [PMID 33961781]; CUL3 (BioGRID) [PMID 35563538]; DAAM2 (IntAct/BioGRID) [PMID 28514442]; FAM8A1 (IntAct/BioGRID) [PMID 28514442, 33961781]; FBXO2 (BioGRID) [PMID 33961781]; GPR17 (BioGRID) [PMID 33961781]; HEPACAM2 (BioGRID) [PMID 26186194, 33961781]; IFNGR1 (IntAct/BioGRID) [PMID 28514442, 33961781]; IL2RG (IntAct/BioGRID) [PMID 28514442, 33961781]; KCNA2 (BioGRID) [PMID 33961781]; KCNA5 (BioGRID) [PMID 33961781]; KCNE3 (BioGRID) [PMID 33961781]; KCNK18 (BioGRID) [PMID 33961781]; LITAF (IntAct/BioGRID) [PMID 28514442, 33961781]; LRRIQ1 (IntAct/BioGRID) [PMID 28514442, 33961781]; LTBR (IntAct/BioGRID) [PMID 28514442, 33961781].
CD320 interacts with MARCHF1 (BioGRID) [PMID 33961781]; MRAP2 (IntAct/BioGRID) [PMID 28514442, 33961781]; NRSN1 (BioGRID) [PMID 33961781]; PRDX2 (BioGRID) [PMID 21988832]; RAC1 (BioGRID) [PMID 31871319]; RAC3 (BioGRID) [PMID 31871319]; RBL1 (IntAct) [PMID 17353931]; RGS9BP (BioGRID) [PMID 33961781]; RHOC (BioGRID) [PMID 31871319]; RHOG (BioGRID) [PMID 31871319]; RHOQ (BioGRID) [PMID 31871319]; RIGI (BioGRID) [PMID 32513696]; RUSF1 (IntAct/BioGRID) [PMID 28514442]; SLC18A2 (BioGRID) [PMID 33961781]; SLC1A1 (IntAct/BioGRID) [PMID 28514442, 33961781]; SLC22A8 (BioGRID) [PMID 33961781]; SLC31A1 (BioGRID) [PMID 33961781]; SRPRB (BioGRID) [PMID 26186194, 33961781]; TCN2 (IntAct) [PMID 27411955]; TGFBR2 (BioGRID) [PMID 26186194, 33961781]; TGOLN2 (BioGRID) [PMID 35696571]; TM4SF18 (IntAct/BioGRID) [PMID 28514442, 33961781]; TMEM98 (BioGRID) [PMID 33961781]; TMPRSS4 (BioGRID) [PMID 34709727]; TMX1 (IntAct/BioGRID) [PMID 28514442, 33961781].
CD320 interacts with TNFRSF10A (IntAct/BioGRID) [PMID 28514442, 33961781]; TPCN2 (IntAct/BioGRID) [PMID 28514442, 33961781]; TRIM25 (BioGRID) [PMID 29117863]; TSPAN3 (IntAct/BioGRID) [PMID 26186194, 28514442, 33961781]; UBL4A (BioGRID) [PMID 23246001]; UBQLN2 (BioGRID) [PMID 30442662]; UGT1A7 (BioGRID) [PMID 33961781]; UGT3A1 (BioGRID) [PMID 33961781]; XKRX (BioGRID) [PMID 33961781]; ZDHHC5 (BioGRID) [PMID 33961781].